# nuclear protein-containing complex (GO:0140513)

Organism: Homo sapiens
Source: miEAA, GO Annotations indirect mature

microRNAs (7):
hsa-let-7a-5p, hsa-let-7c-5p, hsa-miR-155-5p, hsa-miR-181b-5p, hsa-miR-218-5p, hsa-miR-877-3p, hsa-miR-98-5p
